# RNF169

Organism: Homo sapiens
Source: miEAA, NPInter mature

microRNAs (9):
hsa-miR-22-3p hsa-miR-556-3p hsa-miR-4282 hsa-miR-548p hsa-miR-2115-3p hsa-miR-2110 hsa-miR-548l hsa-miR-1825 hsa-miR-31-3p
